GO term: oxidoreductase activity, acting on CH-OH group of donors
Species: Sus scrofa
Database: Gene Ontology annotations
Description: Catalysis of an oxidation-reduction (redox) reaction in which a CH-OH group act as a hydrogen or electron donor and reduces a hydrogen or electron acceptor.
Identifier: GO:0016614
Parent terms: is a oxidoreductase activity
Child terms with annotated genes: glucose dehydrogenase activity (2); lactate dehydrogenase activity (5); choline dehydrogenase activity (1); malate dehydrogenase activity (7); oxidoreductase activity, acting on the CH-OH group of donors, NAD or NADP as acceptor (121); oxidoreductase activity, acting on the CH-OH group of donors, cytochrome as acceptor (1); oxidoreductase activity, acting on the CH-OH group of donors, oxygen as acceptor (4); oxidoreductase activity, acting on the CH-OH group of donors, quinone or similar compound as acceptor (1); hexitol dehydrogenase activity (2); (2R)-oxo-acid reductase activity (1); (S)-2-hydroxyglutarate dehydrogenase activity (2); hydroxyacid-oxoacid transhydrogenase activity (1); (R)-2-hydroxyglutarate dehydrogenase activity (2); leukotriene B4 12-hydroxy dehydrogenase activity (1)
Aspect: molecular function
Evidence codes: IEA electronic annotation

Genes annotated directly: enables, IEA (8):
- CHDH (choline dehydrogenase)
- DCXR (dicarbonyl and L-xylulose reductase)
- G6PD (glucose-6-phosphate dehydrogenase)
- H6PD (hexose-6-phosphate dehydrogenase/glucose 1-dehydrogenase)
- HSD17B12 (hydroxysteroid 17-beta dehydrogenase 12)
- HSD17B3 (hydroxysteroid 17-beta dehydrogenase 3)
- L2HGDH (L-2-hydroxyglutarate dehydrogenase)
- LOC110261008 (very-long-chain 3-oxoacyl-CoA reductase-B)

Further genes annotated to more specific terms (121):
- A0A287APX3
- A0A287AV28
- A0A287B476
- A0A287BB58
- A0A287BRI4
- A0A5G2RCU2
- A0A8W4FJK6
- ADH1C (alcohol dehydrogenase 1C (class I), gamma polypeptide)
- ADH4 (alcohol dehydrogenase 4 (class II), pi polypeptide)
- ADH5 (alcohol dehydrogenase 5 (class III), chi polypeptide)
- ADHFE1 (alcohol dehydrogenase iron containing 1)
- AKR1A1 (aldo-keto reductase family 1 member A1)
- AKR1B1 (aldo-keto reductase family 1 member B)
- AKR1C1 (aldo-keto reductase family 1, member C1)
- AKR1C2 (putative aldo-keto reductase family 1 member C2)
- AKR1C3 (aldo-keto reductase family 1 member C3)
- AKR1D1 (aldo-keto reductase family 1 member D1)
- AKR1E2 (aldo-keto reductase family 1 member E2)
- AKR7A2 (aldo-keto reductase family 7 member A2)
- ALDH3A2 (aldehyde dehydrogenase 3 family member A2)
- BDH1 (3-hydroxybutyrate dehydrogenase 1)
- BDH2 (3-hydroxybutyrate dehydrogenase 2)
- CBR1 (carbonyl reductase 1)
- CBR2 (carbonyl reductase 2)
- CBR3 (carbonyl reductase 3)
- CBR4 (carbonyl reductase 4)
- CRYL1 (crystallin lambda 1)
- CTBP1 (C-terminal binding protein 1)
- CTBP2 (C-terminal binding protein 2)
- D2HGDH (D-2-hydroxyglutarate dehydrogenase)
- DHDH (dihydrodiol dehydrogenase)
- DHRS11 (dehydrogenase/reductase 11)
- DHRS3 (dehydrogenase/reductase 3)
- DHRS4 (dehydrogenase/reductase 4)
- DHRS7 (dehydrogenase/reductase 7)
- DHRS7B (dehydrogenase/reductase 7B)
- DHRS7C (dehydrogenase/reductase 7C)
- DHRS9 (dehydrogenase/reductase 9)
- EHHADH (enoyl-CoA hydratase and 3-hydroxyacyl CoA dehydrogenase)
- ENTPD1 (ectonucleoside triphosphate diphosphohydrolase 1)
- FASN (fatty acid synthase)
- GFUS (GDP-L-fucose synthase)
- GMPR2 (guanosine monophosphate reductase 2)
- GPD1 (glycerol-3-phosphate dehydrogenase 1)
- GPD1L (glycerol-3-phosphate dehydrogenase 1 like)
- GPD2 (glycerol-3-phosphate dehydrogenase 2)
- GRHPR (glyoxylate and hydroxypyruvate reductase)
- GULO (gulonolactone (L-) oxidase)
- HADH (hydroxyacyl-CoA dehydrogenase)
- HADHA (hydroxyacyl-CoA dehydrogenase trifunctional multienzyme complex subunit alpha)
- HAO1 (hydroxyacid oxidase 1)
- HAO2 (hydroxyacid oxidase 2)
- HIBADH (3-hydroxyisobutyrate dehydrogenase)
- HMGCR (3-hydroxy-3-methylglutaryl-CoA reductase)
- HPGD (15-hydroxyprostaglandin dehydrogenase)
- HSD11B1 (hydroxysteroid 11-beta dehydrogenase 1)
- HSD11B1L (hydroxysteroid 11-beta dehydrogenase 1 like)
- HSD17B1 (hydroxysteroid 17-beta dehydrogenase 1)
- HSD17B10 (hydroxysteroid 17-beta dehydrogenase 10)
- HSD17B11 (hydroxysteroid 17-beta dehydrogenase 11)
- HSD17B13 (hydroxysteroid 17-beta dehydrogenase 13)
- HSD17B2 (hydroxysteroid 17-beta dehydrogenase 2)
- HSD17B4 (hydroxysteroid 17-beta dehydrogenase 4)
- HSD17B6 (hydroxysteroid 17-beta dehydrogenase 6)
- HSD17B7 (hydroxysteroid 17-beta dehydrogenase 7)
- HSD17B8 (hydroxysteroid 17-beta dehydrogenase 8)
- HSD3B1 (hydroxy-delta-5-steroid dehydrogenase, 3 beta- and steroid delta-isomerase 1)
- HSD3B7 (hydroxy-delta-5-steroid dehydrogenase, 3 beta- and steroid delta-isomerase 7)
- IDH1 (isocitrate dehydrogenase (NADP(+)) 1)
- IDH2 (isocitrate dehydrogenase (NADP(+)) 2)
- IDH3A (isocitrate dehydrogenase (NAD(+)) 3 catalytic subunit alpha)
- IDH3B (isocitrate dehydrogenase (NAD(+)) 3 non-catalytic subunit beta)
- IDH3G (isocitrate dehydrogenase (NAD(+)) 3 non-catalytic subunit gamma)
- IMPDH1 (inosine monophosphate dehydrogenase 1)
- IMPDH2 (inosine monophosphate dehydrogenase 2)
- KCNAB1 (potassium voltage-gated channel subfamily A regulatory beta subunit 1)
- KCNAB3 (potassium voltage-gated channel subfamily A regulatory beta subunit 3)
- KDSR (3-ketodihydrosphingosine reductase)
- LDHA (lactate dehydrogenase A)
- LDHB (lactate dehydrogenase B)
- LDHC (lactate dehydrogenase C)
- LDHD (lactate dehydrogenase D)
- LOC100157017 (uncharacterized LOC100157017)
- LOC100512656
- LOC100512795 (all-trans-retinol dehydrogenase [NAD(+)] ADH7)
- LOC100622246 (carbonyl reductase [NADPH] 1)
- LOC100626199 (retinol dehydrogenase 16)
- LOC100626876
- LOC110256480 (carbonyl reductase [NADPH] 1-like)
- LOC110256481 (carbonyl reductase [NADPH] 1-like)
- LOC110256483 (carbonyl reductase [NADPH] 1-like)
- MDH1 (malate dehydrogenase 1)
- MDH1B (malate dehydrogenase 1B)
- MDH2 (malate dehydrogenase 2)
- ME1 (malic enzyme 1)
- ME2 (malic enzyme 2)
- ME3 (malic enzyme 3)
- MIOX (myo-inositol oxygenase)
- NSDHL (NAD(P) dependent 3-beta-hydroxysteroid dehydrogenase NSDHL)
- P83049
- PGD (phosphogluconate dehydrogenase)
- PHGDH (phosphoglycerate dehydrogenase)
- PRXL2B (peroxiredoxin like 2B)
- PTGR1 (prostaglandin reductase 1)
- RDH10 (retinol dehydrogenase 10)
- RDH11 (retinol dehydrogenase 11)
- RDH12 (retinol dehydrogenase 12)
- RDH13 (retinol dehydrogenase 13)
- RDH14 (retinol dehydrogenase 14)
- RDH16 (retinol dehydrogenase 16 (all-trans))
- RDH5 (retinol dehydrogenase 5)
- RDH8 (retinol dehydrogenase 8)
- SDR42E1 (short chain dehydrogenase/reductase family 42E, member 1)
- SDR42E2 (short chain dehydrogenase/reductase family 42E, member 2)
- SDR9C7 (short chain dehydrogenase/reductase family 9C member 7)
- SORD (sorbitol dehydrogenase)
- SPR (sepiapterin reductase)
- SRD5A2 (steroid 5 alpha-reductase 2)
- TDH (L-threonine dehydrogenase)
- UEVLD (UEV and lactate/malate dehyrogenase domains)
- UGDH (UDP-glucose 6-dehydrogenase)
